serine C-palmitoyltransferase activity
Homo sapiens, miEAA, miRPathDB GO Molecular function mature

microRNAs (1):
hsa-miR-145-5p
